Organism: Mus musculus
Source: TFLink, small- and large-scale evidence (part 2 of 3)

Targets, continued:
Rap1gap, Inpp4a, Prpf40b, Mc5r, Phf12, Cep95, Wdr77, Sec63, Irx5, Tspan5, Tmem40, Inafm2, Wfikkn1, Tmem248, Stxbp5l, Rnf113a1, Zfp956, Hmox1, Paf1, Mpped2, Slc4a1ap, Pheta2, Actg1, Ptpru, Cdk6,
Sag, Iglon5, Tacr3, Cand2, Atp6v1b2, Pgap6, Recql4, Slitrk2, Emc3, Kbtbd2, Rad21, Prkrip1, Gck, Armcx4, Txnl4a, Txndc15, Plrg1, Cdx1, Sec23ip, Bdh1, Usp4, Akap12, Sox14, Tedc2, Pmpcb,
Maged2, Tsn, Dennd1b, Helt, Igfbpl1, Csmd1, Tyrobp, Chrnd, Chi3l1, Tspyl2, Mrpl38, Coro6, Spry2, Phf24, Mmgt2, Arl15, Faf2, Timm21, Tshr, Ryr2, Abcd3, Tbr1, Ncbp2, Tdh, Tcfl5,
Sbsn, Rif1, Tmem201, Drc11, Them7, Dennd5b, Pih1d2, Zdhhc9, Mvk, Cep131, Psme3ip1, Zxdc, Clic1, Zmpste24, Rmnd5a, A830031A19Rik, Cish, 2410137M14Rik, Tnfrsf25, Sardh, Uqcrfs1, Nelfb, Pax7, Ccl20, Pan2,
Fndc5, Iqub, Ube2e3, Arhgdib, Cplx1, Dtx2, Psmg3, Thbs3, Smtn, Armc1, St3gal3, Rapgef2, Cfap300, Efhd1, Tmem63b, Fgd2, Celf4, Dnajc3, Rab23, Itgb8, Atp8b2, Mageb3, Kat6a, Tardbp, Ppp4r1,
Homer1, Psmg1, Cyb5d1, Tmem145, Rps20, Taf6l, Sox12, Pbk, Itga11, Cap1, Rpp30, Glrx5, Gstt3, Amdhd2, Fut7, Dlg3, Ddx6, Cd80, Azi2, Lin7c, Nktr, Vmn1r4, Nab1, Cdc123, Ccnb1,
Cdc26, Igfbp2, Pcsk4, Setd2, Gm10964, Cdk5rap1, Mrps17, Mrpl14, Myt1l, Dedd, Ubxn2a, Eif4g2, Fbxl12, Rpl17, Sh3yl1, Immp2l, Cdk12, Tmem243, Rnf144a, Abcg1, Rnf167, Ttc39b, Gpr3, Dpf1, Olfm1,
Lurap1, Myom3, Creld2, Donson, Smim17, Ppp3ca, Rabl6, Trim12c, Polr2k, Rmi2, Pop4, Fam117a, Fez1, Pfkfb2, B4galt7, Gimap7, Ppp1r15b, Sars1, Pex6, Il4, Dffa, Zmym3, Atp7b, Mpz, Rnf19b,
Park7, Umad1, Rps19bp1, Stx2, Gata6, Erlin2, Pcif1, 4930503L19Rik, Rraga, Hba-a1, Ubox5, Fcmr, Trp53rka, Smyd5, Mcrip1, Cpsf4l, Fank1, Elp3, Gart, R3hdm1, Nudt6, Wwp2, Axdnd1, Tpbg, Pomt1,
Dpp7, Ssbp2, Cant1, Nphp4, AW551984, Dlat, Prpf38b, Zfp764l1, Arv1, Cd276, Wsb2, Igsf8, Taf1a, Itga7, Tst, C1qtnf1, Tfap2c, Psmf1, Abcc8, Nid1, Esrp1, Taf8, Sgo2, Hormad1, Mzt2,
Skp2, Plxnb2, Hsf4, Six2, Myof, B3gnt2, Tmem88, Txlnb, Nt5c3, Gad2, Rgl1, Nras, Mfsd11, Acat2, Nfia, Zfp329, Serpinc1, Hax1, Gm42878, Rabep1, Klhl9, Extl3, Cln8, Tatdn3, Vps52,
Fbxo45, Cd2ap, Ptprt, H2ac6, Usp32, Mboat2, Gm9925, Zfp1006, Spats2l, Mtcl3, Cog2, Ly6g6e, Slc22a12, Ing2, Mtus2, Snapc2, Tufm, Ubap2l, Itgb4, Map7d3, Tdrd12, Ermard, Tceal9, Dcaf5, Sos1,
Sephs1, Gga2, Zfp27, Manba, Atad2, Prmt8, Cnpy2, Igtp, Lipe, Crabp2, Aimp1, Slc68a1, Chd3, Kpna3, Slc41a2, Dpy19l2, Kcnk12, Lamb1, Atg7, Selenok, Gna13, Exosc7, Nbr1, Dock3, Arl4c,
Jade2, Ppp1r37, Zap70, Eif5a2, Rad51c, Tmem214, Ccdc117, Me1, Phf23, Slc5a9, Cbx8, Mmel1, Nkx2-1, Tgfa, Tbx5, Gm11042, Mapda, Renbp, Arhgef40, Rbfox3, Mmd2, Stk10, Esx1, Rpl39, Stoml1,
Lag3, Blnk, Rad54l, Hcn2, Cdc25a, Eef1a2, Steap2, Tmprss13, Rgs7bp, Prr19, Frmd6, Atp6v0a2, Lims2, Hemk1, Sav1, Gnal, Dusp26, Lrp11, Hhla1, Gramd4, Cubn, Arl6ip4, Itga10, Acp2, Slc24a5,
Mau2, Washc1, Fcsk, Entrep2, Nabp2, Smap1, Lrriq3, Dusp15, Trpv4, Dnajc25, Gm10382, Podn, Nedd9, Kif1c, Tcaf1, Psma7, Dnajc4, Sat2, Abcf2, Slc2a3, Cnot4, Hbs1l, Snap29, Polb, Gtf2i,
H2bc7, Osbpl11, Ficd, Elp6, Wiz, Rpl22l1, Rbbp7, Fhdc1, Ccdc88a, Bcam, Ap4s1, Lrrc4c, Map2k1, Tpm2, Lpar4, Wbp4, Usp10, Ptgis, Atp13a2, Bahcc1, Adad1, Rcc1, Peds1, Actr6, Sufu,
Arid1b, Fhl4, Kdm3a, Hras, Gm6658, Sptlc2, Kalrn, Adra1b, Cryab, Cops7a, Atp5f1d, Bbip1, Bbof1, Atic, Ift25, Sdad1, Pold4, Tmem53, Agk, Sec14l4, Gpx1, Lypla2, Unc5d, Casp8, Pgr,
Sox30, Plxna1, Rock1, Rps6kb1, Psma6, Insm1, Alox5ap, Vgf, Fkbp8, Fam229a, Mst1r, Carns1, Furin, Pias1, Mnat1, Eif4b, Washc3, Rad51ap2, Mapk14, Gm4491, Chst5, Srbd1, Twsg1, Crebzf, Atp7a,
Thyn1, Pign, Thy1, Noc3l, Ntng1, Myo18a, Fam221b, Lrrc61, Ranbp3, Pkhd1l1, H2-DMb2, Frmd4a, Rpap2, Bcar1, Zbtb10, Vps13d, Kdm2b, Ext2, Nr2e1, Reep6, Plat, Dido1, Abcc2, Mpst, Il1rap,
Lrwd1, Ubr2, Zfp977, Dop1b, Vsig10, Ampd2, Nphp1, Vwc2l, BC106179, Gjb4, Vstm2a, Rapgef1, Trp53inp2, Selenoo, Tex19.1, Zfp354b, Slc6a4, Rnf141, Pak5, Cd37, Celsr1, Ahi1, Itch, Col6a6, Col22a1,
Junb, Polm, Syngr4, Ano8, P4hb, Amhr2, Synj2, Adcy9, Ints7, Kansl1, Ttll4, Habp4, Reck, Ints9, Sp6, Slc9a7, Pam16, Trmt61a, Gemin6, E2f8, Gsx2, Pard3, Tmem216, Gm29427, Nfatc3,
Prdm10, Lin9, Tmem19, Ncoa4, Sec62, Fndc3c1, Lmo2, Cdh22, R3hdm2, Tcf15, Nlrc3, Gm8206, Arhgap26, Pwp2, Deptor, Sema5b, Grk2, Tmtc2, Adora1, Adrb1, Rasgrf1, Itgb1bp1, Fam171a1, Btn1a1, Patl1,
Hoxa4, Klhl8, Psat1, Prkca, Rhof, Gspt1, Unk, Daxx, Nudt5, Ccno, Ccr6, Armcx2, Phactr1, C2, Slc16a5, Coxfa4, Rnf122, Plxdc2, Nova1, Klhl23, Hspa1a, Epha7, 4921504E06Rik, Pdcd7, Ap3m2,
1700028J19Rik, Pdp1, Nop56, Uqcc2, Pcdh10, Fam53c, Cd164, Calb2, 9430015G10Rik, Tnfaip2, Icmt, Pcgf3, N4bp3, Marveld1, Fnbp4, Mme, Uri1, Nfkbid, Polr2b, Dpcd, Sesn1, Sox17, Ilf3, Cecr2, Alkbh6,
Rem2, Ehd2, Arrdc3, Alyref2, Rfxank, Lemd1, Cox7a2, Hes7, Tpbgl, G6pdx, Rad50, D16Ertd472e, Eif2b5, Efcab15, Fcho2, Gga1, Syne2, Plcb3, Rhbg, Plxna2, Eml2, Shisal2b, Slc45a3, Ubr7, Sh2b2,
Tvp23b, Ddn, Poli, Pnma3, Cbx6, Ubxn11, Krtcap3, Celf3, Cpsf3, Ern1, Ttc33, Csnk1g1, Fanci, Apba1, Bcl9, Efna1, Akr1b10, Eif4a1, Brwd1, Apoa5, Tra2a, Nxf7, Hsdl2, Gnai2, Adam1b,
Naa50, Pet117, Spata21, Lrrc8e, Ercc2, Klhdc8a, Susd4, Sema4g, Ccar1, Cnih4, Ntn3, Fam241a, Alyref, Crygn, Ajap1, Map3k6, Fbxo42, Mtus1, Dbpht2, Ldb1, Slf2, Txnrd1, Pcsk2, Cfl2, Pigc,
Pik3ip1, Osgep, Hoxb1, Cfap97d1, Tmem35b, Lrrc23, Mboat7, Gm10643, Uso1, Wasf2, Arrdc1, Lrrc59, Dctd, Zfp612, Caap1, Orai3, Mmp28, Birc2, Kctd9, Col4a2, Ubr5, Slc14a2, Dym, Mapkap1, Xpa,
Neurog1, Ppp1r14bl, Bcap29, Atf1, Rspo1, Zfp770, Abcc9, Anxa2, Cxxc4, Fam120c, B4galt3, Edem1, Htr1f, Zfp945, Vps33a, Rassf10, Tap2, Chpt1, Ago1, Spsb1, Spata13, Scaf1, Trpc1, Izumo1, Ap1b1,
Mtx2, Mrpl39, Mkx, Ddx50, Pla2g4f, Fkbp1a, Slc39a4, B3glct, Arhgap24, Serpinb6b, Arap2, Tubb3, Tmeff1, Naglu, Map2k4, Sik1, Xpr1, Abt1, Neil3, AU040320, Kcne5, Ankrd40, Hp1bp3, Ppfia1, Nrn1,
Prrg2, Fbxl20, Slitrk4, Magohb, Sync, Sptbn4, Abca4, Cdk8, Gpr21, Syn1, Dqx1, Repin1, Dpy19l1, Nsdhl, Cdh11, Zfp385c, Vcpkmt, Bicdl2, Cpt1b, Dipk1c, Cdkn1b, Hells, Tenm3, Pik3cg, Ndrg3,
Dnai4, Ogfod2, Sart1, St3gal5, Naga, Myo1a, Ric8a, Sfmbt2, Cript, Epb41l1, Adgra2, Polr3f, Parp9, Acot13, Castor2, Trpv1, Camkk1, Mrps15, Mblac2, Eif5b, Kcna2, Ube2c, Rxrb, Lgi4, Amz1,
Cyp1b1, Wdr53, Mapk9, Ncan, Vps13c, Hpse, Rab27a, Plekhg4, Ints10, Ddx56, Zbtb38, Smpd2, Foxl2, Ypel2, Ydjc, Uggt2, Arf3, Acer2, Mab21l2, Arid5a, Rnf207, Slc7a1, Wbp1l, Ubqln4, Angptl1,
Bnipl, Dus3l, Gm5447, Pcmtd2, Necab2, Stat5b, Atxn10, Nova2, Trp53i11, Pld4, Ptpn12, Myl6, Thbs1, Ccdc28a, Dpep2, Etl4, Mapre1, N4bp2l2, Greb1l, Tecr, Ube3b, Ttyh3, Ccdc77, Snx1, Vps54,
Chst8, Foxp2, Cldn24, Sh3glb1, Fbxw7, Vdac3, Lrrc36, Cherp, Ssr3, Pgk1, Arsa, Tbc1d15, Rhpn2, Scaf4, Ss18l1, Itpka, Ypel5, Dok1, Gse1, Plppr2, Hsd11b2, Oxct2a, Pask, Ulbp1, Sstr1,
Dnajb8, Aldoa, Mrpl32, Akr1e1, Myo5a, Lin28b, Wdr73, Dhrs1, Dusp10, Etv5, Phf13, Nexmif, Mamstr, Atxn2l, Ccdc71l, Ppfibp1, C1qtnf4, Bclaf3, Hsd17b7, Pqbp1, Draxin, Bcl7b, Tln2, Fundc1, Haao,
Def8, Niban3, Apobr, Trp53rkb, Ciart, Cbfb, Slc45a4, Clptm1, Hmgb3, Sema3f, Faap20, Miox, Alx4, Adamts18, Alox12b, Mzt1, Notch4, Psmc2, Dnph1, Setd3, Nynrin, Fut9, Trip4, Nop14, Rnf213,
Insr, Arhgap23, Dbndd1, Dmxl2, Sdhaf2, Pgam5, Lclat1, Galnt10, Hmga2, Ndufa1, Khnyn, Gm28047, Atp1b1, Scrn3, Zfp524, Rasgef1b, Arid4b, Atp5mk, Atp2b2, Tmc7, Asf1a, Rab5if, Trappc1, Zfp507, Hmces,
Nxpe3, Limd2, Tspan11, Kcnq2, Lonrf1, Zic3, Fut4, Chka, Dscam, Prickle3, Myoz1, Lig3, Pdpk1, Zswim9, Osbpl10, Dnajc2, Rspo3, Lrrc73, Ppp2r5a, Gfpt2, Prr3, Il11, Fam174c, Hspa12b, Naa15,
Fgf16, Vps25, Grb14, Zfp639, Mapkapk2, Best2, Prkar1a, Catsperd, Gm26920, Alms1, Alg13, Nrdc, Lgi1, Lpin1, Klhl7, Rbbp8nl, Zfp93, Sec14l5, Traf7, Ndufaf5, Ephb1, Cnksr2, Eef1g, Capzb, Gspt2,
Lhx3, Eif2b2, Zbtb11, Dand5, Usp16, Itga3, Rab40c, Vps50, Rimbp2, Tcaim, Cnot6, Bhlha15, Fgfr3, Ncstn, Acbd5, Plscr3, Nfix, Chpf2, Trim8, Mlh3, Gusb, Hbp1, Fam81a, F12, Lyzl4,
Tatdn1, Pcdh1, Gm9945, Eya1, Grin2b, Npat, Jade3, Gramd1b, Mt1, Snph, Grm4, Grm8, Otp, Lrig1, Cblb, Slc4a5, Pcbp3, Rgs3, Zkscan2, Tfe3, Arhgap9, Zfp574, Tfam, Gprasp2, Ptpra,
Cenpe, Chrm4, Hoxb3, Sptbn1, Setd1a, Sbf2, Sox13, Prr11, Fmn1, Gm867, Cartpt, Zbtb7b, Fbxl15, Lactb2, Prim1, Atg2a, Unc45a, Tnrc18, Gbf1, Fancb, Prlr, Ccnh, Slc35d3, Grb10, Bcr,
Rpl18, Srl, Ttll9, Flot1, Rem1, Mrps18c, Ly6m, Slc35f5, Cldn3, Rcbtb2, Abat, Pla2g12a, Zfp30, Kank3, Rubcn, Hoxb6, Mns1, Crb2, Zfp628, Phip, B4galt1, Gnpat, Fam178b, C1d, Ntmt2,
Ptpn2, Kcng1, Zfp326, Armh1, Kidins220, Myl6b, Itpkb, Man1c1, Psmd6, Itsn1, Tasor2, Tmem184a, Pdgfd, Copz2, Sh3gl3, Jagn1, Foxd4, Secisbp2l, Zfp382, Ncoa7, Trim36, Tox4, Kif7, Wrap53, Hyal3,
Fuom, 1700020N15Rik, Rbmx, Gjb1, Pigx, Zfp951, Pskh1, Nme8, Prpf31, Ldhb, Gm15217, Eif4e, Mrps10, Fam135a, Eeig1, Stac2, Depdc7, Ubl5, Smim19, Metap1d, Polr2m, Nfib, Ddrgk1, Chrna4, Gpr173,
Ndrg4, Prnp, Taf1, Nr1h3, Dzank1, Fgf10, Ccdc38, Nhlrc1, Slc44a2, Poll, Nudt3, Camkk2, Igf2bp3, Podxl, Txnl1, Lama1, Calr, Adm, Klf13, Prdm4, Pcnx4, Tex30, Pdzd7, H4c1, Mast2,
Pmpca, Zbed6, Marchf3, Fhip2a, Shisa8, Acsbg1, Cnrip1, Mier1, Scnm1, Septin6, Dnajb2, H2-T24, Pdgfra, Masp2, Rps7, Supt3, Ttc41, Plekhd1, Ntaq1, Anxa5, Nudt16l1, Stk24, Erbin, Amer1, Zbtb47,
Yae1d1, Amfr, Camta1, Fis1, Cdc42ep4, Rrp9, Pdzk1ip1, Ifi35, Odf2l, Wtap, Man2b1, Lrrc47, Eif1b, Chp1, Slc39a1, Tma16, Lcorl, Cdc37, Clptm1l, Fam13c, Hmgn2, Arl2bp, Rnf25, Arsk, Aasdh,
Slc25a13, Trmt10c, Rufy1, Tmem54, Mib1, Plekhm1, Taf5, Mapk11, Mansc1, Als2, Rhox10, Pkn1, Tmem219, Mettl25b, Arl16, Il3ra, Col4a6, Tmem237, Ap5z1, Upf1, Prn, Lhfpl7, Polr1g, Snrnp200, Ptpn4,
Gipr, Rtraf, Pbxip1, 1700010I14Rik, Rfk, Tnfaip8, Zfp36l2, Eif5, Xrcc1, Dgka, Uck2, Wdr1, Yipf5, Garem2, Klhl13, Trpm7, Ccdc162, Prelid3a, Sccpdh, Slc60a1, Slc25a15, G0s2, Vrtn, Polr2a, Ccdc51,
Elovl7, Tpm4, Mrpl44, Scarf2, Bbs4, Mrpl33, Aars1, Tbrg4, Med6, Tmem222, Zfp180, Dcaf4, Tmem240, Igfbp3, Pmaip1, Acy1, Rspry1, Rad51ap1, Lrp12, Pus10, Ufd1, Ubn1, Rhpn1, Slc35e3, Grk6,
Hipk3, Rtn4ip1, Ak6, Carmil3, Ppp1cc, Msl3l2, Dusp4, H2bc18, Dip2a, Appl2, Rasd2, Nmral1, Acot3, Gripap1, Akap11, Ddit3, Rps23rg1, Treml2, Llgl1, Ddost, Lratd1, Gata4, Mtmr4, Nos1, Hck,
Cyp2d12, Tmtc4, Rbm46, Uvrag, Mtcl1, Map3k1, Kcnip1, Tmem151a, Bbs9, Xiap, Samd8, Slc12a3, Abi3, Tspan9, Usp3, Ctif, Psmd14, Ppp1r13l, Afg2a, Pogk, Cers2, Stk32c, Stx4a, Kif6, Pip5k1c,
Zcwpw1, Gas2l2, Bhlhe41, Hecw2, Setd5, Il4ra, Ttc9, Resp18, Btd, Zfp526, Mbip, Rftn2, Pus3, Klhl26, Neurog3, Bbs7, Hivep1, Slc25a24, Ccndbp1, Adcy5, Oxa1l, Ppargc1b, Slmap, Crmp1, Pals2,
Rax, Eif4enif1, Ripor3, Rufy2, Tectb, Arpc5, Nfam1, Pycard, Zmat1, Bex2, Tmem233, Cacna2d3, Eno2, Appbp2, Alox12e, Cdk18, Dnase1l1, Kremen2, Spata31d1a, Vax2, Anxa6, Satb2, Fip1l1, Spn, Cdh3,
Ctbp2, Birc6, Tmtc3, Purb, Dnajc13, Kctd20, Map1b, Klf14, Syngap1, Rnf227, Slc4a11, Rpl14, Foxj2, Pde1b, Prr14, Pdcl, Gcsh, Blcap, Cep97, Ppif, Ldc1, Rex1bd, Gramd2b, Pkdcc, Cacna1d,
Rab4a, Vamp2, Nxt2, Pagr1a, Map3k12, Lhfpl3, Ttf2, Bard1, Cibar2, Leprot, Gdnf, Jmy, Tmem253, Snap91, Arhgef18, Mfsd1, Utp25, Mef2b, Rorc, Sox11, Wwc2, Fbxw2, Gm43738, Syt17, Slc22a21,
Zscan26, Ccn4, Klhl2, Tmem141, Plcb4, Esco2, Ckap2, Cln3, Pon1, Adgrg1, Tmem154, Nkiras1, Cacnb1, Rundc3a, Zbtb44, Colec12, Capns1, Rufy3, Serpinb8, Adcy7, Mef2d, Birc3, Ggn, Mlycd, Psap,
Pik3r1, Npepps, Gm10295, Rhog, Sh3bgrl3, Lrch4, Atoh7, Mafk, Rabac1, Fgr, Mob4, Nrxn2, Cdkn2b, Stk38, Nsun3, Adam19, Rnf166, Gm11627, Eif3b, Mafa, Cystm1, Snx18, Rpl6, Fam90a1b, Nt5c1a,
Thnsl2, Dmrt3, Hnrnpa3, Nkd1, Eya2, Nhsl1, Zfp111, Acad8, Abca16, Elac2, Rhoc, Slc25a10, Cry1, Fn1, Synpo2, Acly, Cidec, Taf12, Sh3bp2, Spns2, Zfp217, Mllt6, Sgcd, Phlda3, Dcbld1,
Mrm3, Ccbe1, Pick1, Nup133, Gm20604, Clcn4, Flot2, Cbln3, Mpo, P2rx4, Mecom, Sdr42e1, Elavl2, Pik3c2a, Mul1, Prima1, Tspan17, Slc1a3, Relch, Bcar3, Hibch, Agtpbp1, Lypd4, Rnd2, Cyb5r1,
Ifit2, Tapbp, Prr15, Slc25a11, Ak8, Brms1, Fkbp10, A2m, Tmem131l, Dcdc2b, Trim17, Nop2, Urod, Slc35a3, Rhou, Srsf11, Usf1, Naa12, Htr5a, Scgn, Ppp1r13b, Cfap91, Usp44, Irx6, Acad10,
Cntnap1, Thap12, Atp13a3, Chst12, Zfp54, Gdpd3, Rasa3, Pbx3, Dnttip1, H2az1, Tmem121b, Cabcoco1, Get4, Epb41l5, Selenoi, Pcdhac2, Vat1l, Wdr48, Ccdc121rt3, Slc44a4, Macf1, Wdr95, Misp, Zc3h18, Ccdc124,
Lztr1, Ergic1, Bhlhe22, Alg12, Slc12a8, Maskbp3, Apold1, Mxd3, Kazald1, Spag1, Cops3, Tbl1xr1, Layn, Ccdc171, Igf2bp2, Ctns, Tada3, Zfp653, Vps51, Cln5, Lefty1, Nkpd1, Esrrb, Kdm6a, Ttyh1,
Resf1, Rptor, C1s1, Clcnkb, Rnf103, Osbpl8, Syngr3, Rcor3, Prim2, Ip6k1, Sil1, Atxn2, Commd6, Kifc1, Sfpq, Sema7a, Fbxo44, Bloc1s1, Ssu72, Polh, Depdc1a, Pde10a, Rgs17, Ttc19, Synj1,
Zcchc14, Cblc, Glp1r, Zcchc24, Mpp3, Zfand4, Cyp4f15, Stx16, Upp1, Ostc, Rflna, Phf20, Trak2, Prex1, Nfkbiz, Atp2b1, Atl2, Grm1, Necab3, Bpifb5, Nhsl2, Efcab10, Fam8a1, Klk7, Wasl,
Usp47, Ctnnal1, Irak2, Ppcdc, H2-T23, Ess2, Fam133b, Fdx2, Inpp5k, Mrpl55, Sacs, Dctn6, Spdye4b, Tbc1d10a, Stau1, Chmp1b2, Zfp746, Srrm1, Anapc10, Tex22, Itih5, Trhde, Mtmr9, Dner, Mllt1,
Jakmip2, Tvp23a, Calu, Mmachc, Trmt9b, Atp8b5, Vsir, Pde4d, Dll3, Srrm4, Uap1l1, Ankle2, Rreb1, L3mbtl3, Rassf9, Sptan1, Ece2, Nab2, Pdgfc, Kat14, Crk, Dffb, Ccpg1, Dyrk2, Hmgn5,
Raly, Alkbh8, Elapor1, Tzmp1, Kctd15, Sema4b, Gar1, Sdhaf3, Timcc, Gpr27, Ankrd63, Susd6, Acadl, Bod1l, Hat1, Adamts5, Stimate, Gm11992, Zbtb7c, Rbm8a, Nit1, Evl, Krt20, Mgat3, Trim28,
Zfp791, Ppp1r11, Ociad2, Fance, Slc46a2, Zfp583, Sned1, Gm20449, Wdr5, Lrfn3, Scg5, Foxr1, Psd, Mgat4d, Eef1a1, Snapc3, Zfp623, Sdc3, Kynu, Pid1, Gcc1, 2810408A11Rik, Pdzrn4, Il17ra, Pcgf1,
Poglut2, Cox4i1, Cep85l, Zmynd19, Znrf2, Slc35a4, Kcnj12, Kcnj11, Gxylt1, Dlgap4, Cog5, Rp9, Rad23a, Dcaf8, Rftn1, Ndufa7, Ube2v1, Mcf2, Wdtc1, Mrrf, Emx2, Cyld, Ptgs2, Htra2, Spryd4,
Kat7, Sall2, Hnrnpu, Gas7, Irak3, Rtn4rl2, Klhl35, Zfp65, Galnt13, C1galt1, Nat10, Ctdsp2, Ptf1a, Gabra4, Ndufa11, Tmem139, Agfg2, Ccdc120, Sfrp4, 3110082J24Rik, Brip1, Lrp8, Parp8, Rangrf, Ddx54,
Acaa2, Carnmt1, Ly6g6c, Satb1, Sdf2l1, Rps28, Abca14, Fbxl2, Aftph, Aptx, Gm20422, Plin5, Mroh2a, Kif5c, Lrfn1, Mt2, Osbp2, L3mbtl4, Sp3, Tmod2, Shc1, Tmem86b, Gm16253, Cbs, Mrps23,
Uhmk1, Hlx, C2cd4c, Mospd3, Mvb12b, Gcn1, Huwe1, Neurod2, Zfp358, Ncapg2, Trmt5, Atxn7, Zmynd12, Wnk1, Ano6, Zfp414, Cracd, Grhl3, Card11, Ptpn6, Dazap1, Ppp1r36dn, Fam89b, Zfp11, Fbxo36,
Hjv, Lmtk3, Timm8a1, Selenom, Plch2, Ifitm3, Pitpnm2, Adgra3, Rasl10b, Amigo1, Sema6b, Ttc1, Lmbr1l, Ust, Vegfa, Tle2, Ube2e1, Ano9, Stk32a, Pdlim7, Myl9, Pld2, Slc4a8, Coxfa4l3, Tsen34,
Sars2, Utp23, Lmx1a, Efna3, Pcgf6, Gfpt1, Rab3a, Gpam, Mafg, Ift46, Fads6, Lamp1, Utf1, Wnt11, Loxl3, Rasgrp4, Ap4b1, Sdc1, Golga5, Ap2a2, Golga1, Coro2b, Rras, Tex2, Lamc1,
Epc2, Tbl3, Lin28a, Efnb2, Ppp1r9b, Tnip1, Osbpl7, Dpysl3, Gm3625, Rassf5, Znrd2, Ankhd1, Samd1, Copg1, Ap2m1, Fas, Lasp1, Plekho1, Lnx2, Vangl1, Lmnb1, Sec61a2, Chrdl1, Pik3r3, Slco3a1,
Trnau1ap, Noa1, Trappc3, Dpy30, Ttc29, Hars2, Tpi1, Cldn18, Btf3, Ror1, Gtf3c3, Man1b1, Plk5, Hcfc2, Catsperz, Gphr, Idh3b, Ca7, Arhgap12, Fam222b, Adh5, Ube2l3, Rmc1, Ptgir, Cimap2,
Tcea1, Rhbdl2, Tlnrd1, Trpv2, Pctp, Slc8b1, Snrpn, Rasgef1c, Zfp874b, Ythdf3, Ptchd1, Cpsf6, Fem1b, Kif26b, Slc66a3, Stat3, Ntrk3, Ccser1, Best1, Tfrc, B230217C12Rik, Pgam1, Tor1aip2, Fam76a, Spaca1,
Akap1, Nlrc5, Ssh1, Larp1, Limk2, Tgif2, Pacs1, Slc16a12, Hnf1b, Helz, Nln, Lrrc24, Pten, Dennd1a, Lcmt2, Plcd4, Atpaf2, B3gnt3, Cct3, Slc16a4, 4933424G06Rik, Ncaph2, Lrtm2, Tmem44, Slc25a31,
Tagln, Sik3, Gapvd1, Septin9, Gnas, Pum2, Gtf3c5, Gpihbp1, Braf, Ocstamp, Serbp1, Ppp4r2, Gm16181, Map3k3, Spata24, Ankrd39, Nf1, Tsen2, Nup210, Rnf145, Higd2a, Inpp4b, Sema4d, Gli2, Gigyf2,
Fgfr1op2, Nkx2-9, Prdm6, Slc2a5, D5Ertd579e, Ldlrap1, Hmgb1, Mettl15, Chrd, Sbk2, Adam15, Lmo4, Sorcs2, Abraxas2, Hrh2, Psma4, Txlng, Rhbdd3, Cdk4, Frmpd4, Slc38a10, Ppil4, Trav6-3, Smndc1, Ints6,
Gdf3, Ncf2, Sox15, Asap2, Safb2, Mycbp, Slc18a2, Ccr10, Cttn, Mrpl23, Gpatch2l, Nipsnap2, Ttc39a, Bmp8b, Zfp974, Atp9b, Mif4gd, Cdpf1, Mtg1, Cd200, E030030I06Rik, Lrrc8d, Ppp1r3f, 9830107B12Rik, Myh7,
Fkbp7, Brd4, Plag1, Rint1, Large1, Khk, Plcxd1, Zfp282, Aopep, Slc6a9, Septin5, Eif2s2, Tbc1d10b, Spin1, Sh2d4b, Arnt, Cnnm4, Gm9, Nhs, Klk13, Zc3h4, Jmjd4, Ttc3, Dynll2, Lrrc38,
Xab2, Cox7a1, Nup50, Foxj3, Xpnpep1, Zbtb8os, Chtf8, Rpa3, Ramp3, Dnmt3a, Zscan22, Sc5d, Tceal8, Map4k2, Ubash3a, Psme2, Sh3kbp1, Onecut1, Pcolce, Sox1, Atoh1, Wnt7a, Alcam, Arhgap28, Elp5,
Tubg2, B3galnt1, Klhdc2, Pkp4, Prickle4, Cxadr, Srsf9, Cntrl, Sgsm1, Catsperg1, Fgf22, Anp32a, Zfp3, Egr3, Dhx36, Slc25a29, Zzz3, Dusp13, F8, Cfap58, Mcm8, Cryl1, Epb41l3, Tox3, Glt1d1,
Ciao3, Axin2, Cnpy4, Mapk4, Vrk3, Icam5, Cntn2, Zfp710, Tmem210, Ccdc14, Vwce, Fbxl3, Whrn, Nobox, Neurl4, Rhebl1, Cep85, Ubfd1, BC024978, Psmd10, Hoxa11, Gpr45, Ctc1, Mdh2, Bmal2,
Tmem26, Cse1l, Ppa1, Nt5c, Nyap1, Sra1, Dbndd2, Kcnj10, Or10ak16, Klc3, Pde4a, Ssh2, Tdrd1, Mgst1, Mtf1, 6820408C15Rik, Rap1gds1, Rps6kc1, Kcnn4, Myo1c, Sgce, Krcc1, Sec31a, Lgals12, Zfp976,
Memo1, Kcnh1, Cdh1, Slx4ip, Ptgr3, Dcun1d3, Lrrc46, Gm20518, Gm5468, Rnpepl1, Enpp2, Rad18, Dusp7, Eif2ak4, Sacm1l, Tm6sf2, Yme1l1, D630045J12Rik, Kif13a, Anxa9, H2ac20, Dlx2, Nudt21, Usp35, Pigp,
Kctd13, Kcp, Slc39a14, Snx16, Rnf6, Numbl, Ca5b, Suv39h2, Vgll4, Pnck, Pcdh17, Bckdha, Czib, Frzb, Hscb, Adam12, Shfl, Pdzd4, Srd5a2, Slc25a25, Slc16a1, Pla2g2e, Ccdc6, S100a14, Csnk1a1,
Bbc3, Siah1a, Sfi1, Ndufb10, Pitpnm1, Hif1a, Specc1, Calm3, Efnb3, Jak1, Dmwd, Rhoj, Adam2, Ddx60, Synpo, Fermt3, Ep300, Cpped1, Wasf1, Cer1, Kpna1, Parn, Hist1h2ap, Arhgef12, Ankrd22,
Plekhb2, Slc9a9, Fbxo7, Ccdc83, Ccng1, Ehd3, Psors1c2, Uggt1, Aip, Rhox7b, Eif4h, Mplkip, Pianp, Nr2c2, Col1a1, Rab26, Lrrtm4, Mepce, Gm9821, Ankrd24, Rfx7, Ap1s1, Wfdc2, Alg5, Zfp597,
Hk2, Rexo2, Ankrd48, Gpr19, Ppp1r3c, Ggt7, Prrc2a, Hykk, Dcun1d4, Misp3, Tmco1, Il1rl2, D3Ertd751e, Crlf3, Tmprss3, Tlk2, 1700001O22Rik, Ahsa1, Tektl1, Zfp708, Tmem39b, Otud7b, Ticam2, Fbh1, Crip2,
Rbmxl1, Fbxl5, Nutf2, Uqcc3, Saxo6, Cdk5r2, Mid1ip1, Cacna1g, Slc25a4, Bst2, Pkia, Abcb7, Senp7, Otop1, Gldn, Tex14, Arap1, 1500011B03Rik, Sall4, Ccdc180, Trpt1, Usp20, 6430550D23Rik, Copb1, Tph1,
Tacr2, Lhfpl2, Pfas, AU041133, Abhd17c, Klk14, Ltbp4, Dusp2, Tmc8, Paqr7, Zfp687, Nadk, Relb, Cers1, Lysmd1, Kmt2b, Rgl2, Pabpc1l, Dhx34, Eps8, Emc7, Tbc1d7, Rnf24, Rprd1b, Marcksl1,
Nuak1, Dhcr7, Dnah1, Fam221a, Lrsam1, Eif3h, Man1a2, Ccdc112, Smoc1, Zfp62, Pbld2, Gsdme, Kit, Pex5, Zfp146, Trim46, Amz2, Limk1, Lrtm1, Pknox2, Mtrr, Nsrp1, Lrrc28, Mrgbp, Vangl2,
Tle3, Tbc1d20, Mtrf1l, Echs1, Dync1h1, Hnrnpul2, Mettl13, Slc39a8, Cftr, Stmn4, 4930404H24Rik, Dag1, Sike1, Fyco1, Pbx1, Snx6, 8030441M13Rik, Cask, Rwdd3, Chd9, Cerkl, Gpat3, Wfs1, Ddx59, Cpz,
Lhx5, Rbm48, Fkbp6, Cacng8, Cpne9, Guk1, Asb1, Synpr, Ssb, Asph, Pabir1, Mrpl18, Kcnj2, Nek3, Dlx6, Zfp771, Cd63, Epha2, Phlda1, Rps26, Casp2, Prrc2b, 2510039O18Rik, Hapln4, Pi4k2a,
Abcf1, Plcb2, Tmem8b, Snrpb2, Btnl10, Ago2, Slc29a4, Klhl36, Fabp5, Xkr4, Ofd1, Ranbp10, Sox9, Mccc1, Mplkipl1, Tubd1, Romo1, Edf1, Vipas39, Fcrl1, Nxph3, Aars2, Slc6a16, Nemp1, Afg3l2,
Foxe3, Prkcd, Jup, Ropn1l, 1700056E22Rik, Pcnx2, 1810062G17Rik, Dnaaf2, Cirsr, Cabp7, Fam117b, Map2k7, Cdk15, Ank2, Bach1, Msto1, Osbpl5, Kcnk6, Mettl21a, Anks1b, Pcsk6, Ppp1r9a, Cyp2j9, Jph1, Htra1,
Bace1, Zfp523, Zc3h12d, Tbc1d19, Sdhc, Unkl, Mertk, Apoc2, Bmi1, Lrrd1, Kpna4, Litaf, Peak1, Smarcc2, Elf5, Lhx6, Il10rb, Rgs12, Exph5, Zfp462, Zfp367, Krt79, Hdc, Nae1, Gpc4,
Nrsn2, Bcl6, Stk38l, Pmvk, Gcat, Ift54, Crebrf, Tmem179b, Bnip1, Il12a, Acd, Tada1, Pwwp2a, Brpf3, Crip1, Nox4, Ush1c, Mtres1, Il4i1, Gm11011, Fra10ac1, Slc12a7, Marchf6, Ldah, Mllt11,
Ppig, Mturn, Vma22, Pcyt1b, Ppan, Ppp2r1b, Eri3, Rnf187, Casp14, Adgrb1, Fam168b, Ppp2r3d, Bub1, Dmac2l, Syt7, Pea15a, Ilrun, Cdc42, Spata1, Rps6ka3, Ociad1, Maml1, Afg3l1, Dchs2, Boll,
Stim1, Oprl1, Cldn10, Pak4, Msl2, Cldnd2, Cfap36, Hdac1, Cacnb4, Ncam1, Gtpbp6, Mdc1, Srsf12, Naa30, Rxra, Tmem68, Sbk1, Rai14, Cdc50a, Slc25a3, H2ac21, Foxn3, Fbxo32, Ooep, Naa60,
Il22ra1, AA986860, Hltf, Tmprss7, Rab11fip4, Bzw1, Wdr13, Hoxb8, Steap3, Cped1, Neto1, Champ1, Cmklr2, Zfp809, Osgepl1, Fgfr1, Cct4, Mrpl58, Ubd, Dhrs11, Map3k21, Ccdc40, Lzts1, Impact, Chchd2l2,
Apoc1, Cdc42bpb, Tbc1d9, Arap3, Atp6v0c, Adgrl3, Chd1l, Cacng7, Lpp, Trav8n-2, Ap5m1, Dctn1, Impa2, Amh, Dcp1b, Pwwp2b, Gbp4, Marveld3, Rab14, Mbd4, Rph3a, Acp6, Gfm1, Mink1, Myh10,
Nphs1, Nuf2, Dnajc6, 5730522E02Rik, Isx, Rbak, Mettl25, Hdac6, Shc4, Ccdc47, Scp2, Gm26938, Abcf3, Psrc1, Pigo, Decr1, Rpl10a, Fam174a, Fermt1, Polr1has, Adam33, Wbp2, Copg2, Igfbp6, Bop1,
Rnf130, Fhit, Tfr2, Bet1l, Nmnat3, Socs4, Kif26a, Txndc9, Unc5cl, Nelfe, Ckap2l, Usp28, Ptn, Klhdc1, Tsc22d1, Golga3, Aldh1a3, Kcnab2, Ctnna2, Fam43b, Ints14, St6galnac4, Aifm2, Irf9, Prmt3,
Eif2s1, Pdcd2, Helq, Dph3, Exosc2, Unc13a, Stard3, Ccnf, Zfp704, Prss35, Tgfb1i1, Kctd1, Tbc1d13, Khdrbs1, Ferry3, Slc25a14, Stxbp1, Wnt6, Pelp1, Foxa1, Elfn1, Soat1, Pnrc1, Nop58, Pgbd1,
Ube2i, Pou5f1, Zfp707, Atosa, Lpar1, Cpeb2, Cops8, 9130230L23Rik, Met, Gm5444, H3-3a, Il31, Cdkn2c, Bcl11a, Ythdf1, Cnnm3, Mphosph6, Arhgap36, Zfp40, Rbpms2, Golm2, Lpin2, Qrsl1, Pdcl3, Sorl1,
Izumo1r, Zscan12, Gsx1, Bak1, Hoxc4, Gpbp1, Ankrd37, Sbno1, Fv1, E2f6, Rbm34, Dbil5, Urb2, Dhx35, Gpd1, Sgk3, Pdp2, Rab5b, Kmt2d, Rxfp2, Nrde2, Esyt2, Ptpre, Qrich1, Papola,
Mdm2, Slc25a38, Timp1, Cul4a, Sgms2, Irf2bpl, F5, Syt14, Susd2, Nol10, Gimap9, Mymx, Nrg1, Lrrfip2, Ddit4, Slc3a2, Dpp8, Tdrd9, Lamb3, Scaf11, Cited2, Slc25a40, Rbm10, Ogfod1, Tmem183a,
Actb, Glra3, Triap1, Ntpcr, Ctsh, Atxn1l, Cep120, Nav2, Reep3, Gnb2, Crkl, Slitrk5, Fermt2, Gas2, Ctsb, Ccdc102a, Hcfc1, Fads2, Vps18, Ankrd46, Glce, Ybx3, 4930558K02Rik, Lrrc27, 4930408O17Rik,
Cdc42ep5, Gclc, Vcp, Spmip8, Lmo1, Prkar1b, Parp14, Hif3a, Parp2, Sestd1, Hoxc5, Gpbp1l1, Nedd1, Khdc3, Cacnb3, Spry4, Gnl1, Capn7, Ndufs2, Pstpip1, Rnf170, Adamts7, Dgcr2, Tmed10, Gm6812,
Bcl6b, Bbs1, Scarf1, Spp1, Klk5, Cnga3, Pnpla7, Ccl27a, Clcn2, Dtna, Rhbdf1, Ruvbl2, Syndig1, Fkbp4, Polr1d, Babam2, Thpo, Map7d1, Khsrp, Focad, Ssbp4, Diaph1, Rbm6, Ripk4, Elf3,
Pxk, Mreg, Hid1, Marchf10, Capn11, Med20, Insc, Gabbr1, Shank3, Dll1, Tmem140, 4833439L19Rik, Dync1li2, Aldh7a1, Bdnf, Ifnz, Ccnl1, Smpd1, Anpep, Cfap65, Cyp2d22, Dnajc30, Mapk13, Snx7, Cmtm3,
Pex3, Wdr74, Paqr4, Dis3l2, Pde9a, Zc3h12a, Crem, Xndc1, Dync2h1, Podxl2, Prpf40a, Hars1, Top2b, Srp19, Morf4l1, Anapc1, Plpp6, S1pr3, Ccdc42, Myo1h, Ptpn11, Dcun1d1, Cog6, Adi1, Prr13

Transcription factor: Znf281 (zinc finger protein 281)
